# Alfentanil Action Pathway

Organism: Rattus norvegicus
Source: PathWhiz, Enrichment Map gene sets
Note: members projected from human orthologs

Genes (27):
Adra1a, Atp1a1, Atp1a2, Atp1a3, Atp1a4, Atp1b1, Atp1b2, Atp1b3, Cacna1a, Cacna2d2, Cacnb1, Chrna4, Chrnb2, Drd1, Fxyd2, Grin1, Grin2a, Htr1a, Kcnd2, Oprm1, Pcsk2, Pomc, Scn10a, Scn1b, Slc6a2,
Slc6a3, Slc6a4

Identifier: PW000419
